Organism: Homo sapiens
Source: GenCC gene-disease validity submissions

Genes (1):
- PDXK (pyridoxal kinase): strong (autosomal recessive, Labcorp Genetics (formerly Invitae)) PMID:31187503 PMID:32522499; strong (autosomal recessive, PanelApp Australia) PMID:27604308 PMID:31187503

Disease: neuropathy, hereditary motor and sensory, type VIc, with optic atrophy
Identifier: MONDO:0032792
